Cell type: Erythrocytes, Bone
Species: Mus musculus
Database: singleCellBase
Papers: Mouse models of neutropenia reveal progenitor-stage-specific defects
Tissue: Bone

Markers, PMID 32494068 (1):
Kit
